Organism: Homo sapiens
Source: Harmonizome dataset DisGeNET Gene-Disease Associations
Set type: disease
Association: gene-disease associations curated from genetic association studies
Measurement: genetic association by data aggregation from genome-wide association and other genetic association studies

Genes (60):
- ABCC10 (ATP binding cassette subfamily C member 10)
- ABCC2 (ATP binding cassette subfamily C member 2)
- ABCC8 (ATP binding cassette subfamily C member 8)
- ACKR2 (atypical chemokine receptor 2)
- AFP (alpha fetoprotein)
- ATP7B (ATPase copper transporting beta)
- CABIN1 (calcineurin binding protein 1)
- CD14 (CD14 molecule)
- CD68 (CD68 molecule)
- CLCN5 (Cl-/H+ antiporter 5)
- CLCNKB (chloride voltage-gated channel Kb)
- COA8 (cytochrome c oxidase assembly factor 8)
- COL4A5 (collagen type IV alpha 5 chain)
- COX10 (cytochrome c oxidase assembly factor heme A:farnesyltransferase COX10)
- COX14 (cytochrome c oxidase assembly factor COX14)
- COX20 (cytochrome c oxidase assembly factor COX20)
- COX6B1 (cytochrome c oxidase subunit 6B1)
- COX8A (cytochrome c oxidase subunit 8A)
- CTNS (cystinosin, lysosomal cystine transporter)
- EIF2AK3 (eukaryotic translation initiation factor 2 alpha kinase 3)
- F2 (coagulation factor II, thrombin)
- FAH (fumarylacetoacetate hydrolase)
- FASTKD2 (FASTK mitochondrial RNA regulator 2)
- FHL5 (four and a half LIM domains 5)
- GCK (glucokinase)
- HAVCR1 (hepatitis A virus cellular receptor 1)
- HNF4A (hepatocyte nuclear factor 4 alpha)
- HSPA14 (heat shock protein family A (Hsp70) member 14)
- HSPD1 (heat shock protein family D (Hsp60) member 1)
- IGF1 (insulin like growth factor 1)
- INS (insulin)
- INSR (insulin receptor)
- KCNJ10 (potassium inwardly rectifying channel subfamily J member 10)
- KCNJ11 (potassium inwardly rectifying channel subfamily J member 11)
- KMT2A (lysine methyltransferase 2A)
- KYNU (kynureninase)
- MMUT (methylmalonyl-CoA mutase)
- NAGLU (N-acetyl-alpha-glucosaminidase)
- NBAS (NBAS subunit of NRZ tethering complex)
- OGA (O-GlcNAcase)
- PAX8 (paired box 8)
- PDX1 (pancreatic and duodenal homeobox 1)
- PET100 (PET100 cytochrome c oxidase chaperone)
- PEX19 (peroxisomal biogenesis factor 19)
- PHEX (phosphate regulating endopeptidase X-linked)
- PLAGL1 (PLAG1 like zinc finger 1)
- PROC (protein C, inactivator of coagulation factors Va and VIIIa)
- REN (renin)
- SCN7A (sodium voltage-gated channel alpha subunit 7)
- SCO1 (synthesis of cytochrome C oxidase 1)
- SLC12A3 (solute carrier family 12 member 3)
- SLC2A2 (solute carrier family 2 member 2)
- SLC34A3 (solute carrier family 34 member 3)
- SOD2 (superoxide dismutase 2)
- STAT3 (signal transducer and activator of transcription 3)
- TACO1 (translational activator of cytochrome c oxidase I)
- TXN (thioredoxin)
- TXNIP (thioredoxin interacting protein)
- UQCC2 (ubiquinol-cytochrome c reductase complex assembly factor 2)
- ZFP57 (ZFP57 zinc finger protein)

Gene list: Renal Tubular Disorder
Link: https://www.disgenet.org/browser/0/1/0/C0151747
